GO term: dolichyldiphosphatase activity
Species: Aspergillus nidulans FGSC A4
Database: Gene Ontology annotations
Description: Catalysis of the reaction: a di-trans,poly-cis-dolichyl diphosphate + H2O = a di-trans,poly-cis-dolichyl phosphate + phosphate + H+.
Identifier: GO:0047874
Parent terms: is a polyprenyl diphosphate phosphatase activity
Aspect: molecular function
Evidence codes: IBA biological aspect of ancestor; IEA electronic annotation

Genes annotated directly (1):
- ANIA_06610 (dolichyldiphosphatase): enables, IBA; IEA
